DTX1 (deltex E3 ubiquitin ligase 1)
Homo sapiens, RegNetwork

Targets (11):
- DTX1 (deltex E3 ubiquitin ligase 1)
- DTX2 (deltex E3 ubiquitin ligase 2)
- DTX3 (deltex E3 ubiquitin ligase 3)
- DTX3L (deltex E3 ubiquitin ligase 3L)
- EP300 (EP300 lysine acetyltransferase)
- GRB2 (growth factor receptor bound protein 2)
- ITCH (itchy E3 ubiquitin protein ligase)
- NOTCH1 (notch receptor 1)
- NOTCH2 (notch receptor 2)
- NOTCH3 (notch receptor 3)
- NOTCH4 (notch receptor 4)
